PHKG2
Homo sapiens, Harmonizome dataset Kinase Library Serine Threonine Kinome Atlas

phosphorylase kinase, gamma 2 (testis). Phosphorylase kinase is a polymer of 16 subunits, four each of alpha, beta, gamma and delta. The alpha subunit includes the skeletal muscle and hepatic isoforms, encoded by two different genes. The beta subunit is the same in both the muscle and hepatic isoforms, and encoded by one gene. The gamma subunit also includes the skeletal muscle and hepatic isoforms, and the hepatic isoform is encoded by this gene. The delta subunit is a calmodulin and can be encoded by three different genes. The gamma subunits contain the active site of the enzyme, whereas the alpha and beta subunits have regulatory functions controlled by phosphorylation. The delta subunit mediates the dependence of the enzyme on calcium concentration. Mutations in this gene cause glycogen storage disease type 9C, also known as autosomal liver glycogenosis. Alternatively spliced transcript variants encoding different isoforms have been identified in this gene.[provided by RefSeq, Feb 2010] (NCBI Entrez Gene Database, 5261)

Set type: kinase
Association: substrate-kinase associations from high-thorughput phosphoproteomics data
Measurement: protein phosphorylation by PSPA

Genes (100):
- RASSF1 (Ras association domain family member 1)
- MARCKSL1 (MARCKS like 1)
- ARHGEF17 (Rho guanine nucleotide exchange factor 17)
- PLXNB1 (plexin B1)
- EP300 (EP300 lysine acetyltransferase)
- HEXIM1 (HEXIM P-TEFb complex subunit 1)
- KCNJ8 (potassium inwardly rectifying channel subfamily J member 8)
- FRMD8 (FERM domain containing 8)
- ZBTB44 (zinc finger and BTB domain containing 44)
- MYBPC3 (myosin binding protein C3)
- NCF1 (neutrophil cytosolic factor 1)
- TRPV1 (transient receptor potential cation channel subfamily V member 1)
- IRS1 (insulin receptor substrate 1)
- ATF1 (activating transcription factor 1)
- LIMD2 (LIM domain containing 2)
- ZFYVE26 (zinc finger FYVE-type containing 26)
- CDK16 (cyclin dependent kinase 16)
- CDK17 (cyclin dependent kinase 17)
- DDX20 (DEAD-box helicase 20)
- UBE2O (ubiquitin conjugating enzyme E2 O)
- LEMD2 (LEM domain nuclear envelope protein 2)
- GANAB (glucosidase II alpha subunit)
- RAB25 (RAB25, member RAS oncogene family)
- MKI67 (marker of proliferation Ki-67)
- NECTIN4 (nectin cell adhesion molecule 4)
- PPARGC1A (PPARG coactivator 1 alpha)
- PIK3AP1 (phosphoinositide-3-kinase adaptor protein 1)
- RASAL3 (RAS protein activator like 3)
- HID1 (HID1 domain containing)
- MYO18A (myosin XVIIIA)
- GRIPAP1 (GRIP1 associated protein 1)
- CDC42BPA (CDC42 binding protein kinase alpha)
- RPS6 (ribosomal protein S6)
- ADD2 (adducin 2)
- ADD1 (adducin 1)
- STK39 (serine/threonine kinase 39)
- PLEKHA5 (pleckstrin homology domain containing A5)
- S1PR1 (sphingosine-1-phosphate receptor 1)
- MPRIP (myosin phosphatase Rho interacting protein)
- SACK1H (scaffolding CK1 anchoring protein H)
- EGFR (epidermal growth factor receptor)
- RNF217 (ring finger protein 217)
- ZZEF1 (zinc finger ZZ-type and EF-hand domain containing 1)
- PLEKHG3 (pleckstrin homology and RhoGEF domain containing G3)
- SRSF2 (serine and arginine rich splicing factor 2)
- NEO1 (neogenin 1)
- P2RY2 (purinergic receptor P2Y2)
- ERBB2 (erb-b2 receptor tyrosine kinase 2)
- KLF10 (KLF transcription factor 10)
- AHNAK2 (AHNAK nucleoprotein 2)
- PTPN12 (protein tyrosine phosphatase non-receptor type 12)
- CHERP (calcium homeostasis endoplasmic reticulum protein)
- PHF2 (PHD finger protein 2)
- PEBP1 (phosphatidylethanolamine binding protein 1)
- ANKRD33B (ankyrin repeat domain 33B)
- TROAP (trophinin associated protein)
- PRM2 (protamine 2)
- DUOX1 (dual oxidase 1)
- AQP9 (aquaporin 9)
- STK11 (serine/threonine kinase 11)
- MAP3K11 (mitogen-activated protein kinase kinase kinase 11)
- ZCCHC17 (zinc finger CCHC-type containing 17)
- CDCA2 (cell division cycle associated 2)
- PTPN22 (protein tyrosine phosphatase non-receptor type 22)
- KDM1A (lysine demethylase 1A)
- FHOD1 (formin homology 2 domain containing 1)
- ILF3 (interleukin enhancer binding factor 3)
- CYTH2 (cytohesin 2)
- NUMBL (NUMB like endocytic adaptor protein)
- DOCK8 (dedicator of cytokinesis 8)
- FGF1 (fibroblast growth factor 1)
- RBM28 (RNA binding motif protein 28)
- FGG (fibrinogen gamma chain)
- ABCB1 (ATP binding cassette subfamily B member 1)
- RGS18 (regulator of G protein signaling 18)
- MARCKS (myristoylated alanine rich protein kinase C substrate)
- SVIL (supervillin)
- RALA (RAS like proto-oncogene A)
- PPP1R12A (protein phosphatase 1 regulatory subunit 12A)
- NUMB (NUMB endocytic adaptor protein)
- NOLC1 (nucleolar and coiled-body phosphoprotein 1)
- FXYD1 (FXYD domain containing ion transport regulator 1)
- GRM7 (glutamate metabotropic receptor 7)
- TWIST1 (twist family bHLH transcription factor 1)
- TPPP (tubulin polymerization promoting protein)
- CREB1 (cAMP responsive element binding protein 1)
- KCNH2 (potassium voltage-gated channel subfamily H member 2)
- LIMK2 (LIM domain kinase 2)
- RHBDF1 (rhomboid 5 homolog 1)
- MORC3 (MORC family CW-type zinc finger 3)
- REV3L (REV3 like, DNA directed polymerase zeta catalytic subunit)
- CCDC8 (coiled-coil domain containing 8 subunit of 3M complex)
- KPNA3 (karyopherin subunit alpha 3)
- MTCL2 (microtubule crosslinking factor 2)
- INCENP (inner centromere protein)
- TSN (translin)
- SF1 (splicing factor 1)
- DDX39A (DExD-box helicase 39A)
- BLVRA (biliverdin reductase A)
- LARP4B (La ribonucleoprotein 4B)
